Organism: Bos taurus
Source: Gene Ontology annotations
Aspect: biological process
Evidence codes: IDA direct assay; IEA electronic annotation; ISS sequence or structural similarity

Genes annotated directly (3):
- F2RL1 (F2R like trypsin receptor 1): involved in, IEA; ISS
- TGFB1 (transforming growth factor beta 1): involved in, IEA; ISS
- VIM (vimentin): involved in, IDA PMID:23674515

Genes annotated directly: involved in, IEA (4):
- CLEC7A (C-type lectin domain containing 7A)
- SYK (spleen associated tyrosine kinase)
- ITGAM (integrin subunit alpha M)
- PRKCD (protein kinase C delta)

GO term: positive regulation of superoxide anion generation
Any process that activates or increases the frequency, rate or extent of enzymatic generation of superoxide by a cell.
Identifier: GO:0032930
Synonyms: positive regulation of superoxide release; up regulation of superoxide release; up-regulation of superoxide release; upregulation of superoxide release
Parent terms: is a regulation of superoxide anion generation; is a positive regulation of reactive oxygen species metabolic process
Regulates: positively regulates superoxide anion generation
